# oligopeptidase activity

Organism: Arabidopsis thaliana
Source: Gene Ontology annotations
Aspect: molecular function
Evidence codes: IBA biological aspect of ancestor

Catalysis of the hydrolysis of a peptide bond in an oligopeptide, i.e. a molecule containing a small number (2 to 20) of amino acid residues connected by peptide bonds.

Genes annotated directly (1):
- AT1G76140 (Prolyl oligopeptidase family protein): enables, IBA

Identifier: GO:0070012
Parent terms: is a endopeptidase activity
